Organism: Mus musculus
Source: miEAA, NPInter mature

microRNAs (2):
mmu-miR-143-3p mmu-miR-296-5p

microRNA set: NONMMUG025763
